# Rab protein signal transduction

Organism: Danio rerio
Source: Gene Ontology annotations
Aspect: biological process
Evidence codes: IEA electronic annotation

An intracellular signaling cassette in which a small monomeric GTPase of the Rab subfamily relays a signal.

Genes annotated directly: involved in, IEA (4):
rab21, rab4a, rab4b, rab9b

Identifier: GO:0032482
Parent terms: is a small GTPase-mediated signal transduction
